Organism: Homo sapiens
Source: ChEA3 tissue library, prostate
Content: genes co-expressed with the factor in samples of this tissue

Co-expressed genes (300):
ZNF70, PRR19, ZNF674, PRXL2C, SHCBP1L, RRP8, DNAJC5B, NSRP1, STOML1, ZNF788P, ZNF791, NKAP, ABCC9, GOLGA6L6, ZNF567, ZFP82, COG7, SSX1, KCNJ14, PSPN, U2AF1L4, DGKB, ZNF766, FAM74A4, AMD1P4,
LRRC49, PCDHB1, STAG3L2, DNAAF1, POLR1G, PLA2G4C, DDX25, RP11-44D5.1, SLC2A11, HRK, CACNA1A, ZNF430, ABHD18, RPL5P24, RP11-294O2.1, BCAS4, ZNF557, PSMD10P2, SPINK9, CRLF2, LRTOMT, ZNF385C, ZNF829, SNRNP35, PRKN,
HYPK, CENATAC, IKZF3, ZNF583, NME7, RNASEH2B, AC141586.5, HERC2P8, ZNF554, SGK3, NCR1, SLC13A1, LRRFIP1, SLA2, RP11-804M7.1, RP11-24B13.2, RPGRIP1, ZNF665, CFAP92, LRRC57, NUPR1, ZNF20, NIFKP4, ZNF257, MARVELD3,
DCDC1, NARF, CRYBB2P1, HERC2P5, C2orf81, ODAPH, PIPOX, SPRYD4, FAAP24, COL20A1, ARID4B, CYP2B6, TMEM41A, RPGR, SLC28A2, CYP2F1, LYPD4, LAIR1, MTCO1P25, MTO1, MTND4P30, CHRNA7, ARMC10, PLEKHA3, LYPD5,
ZNF556, RP11-286N22.8, WDR31, RNFT2, RP11-65B23.3, RP11-1016B18.1, VTI1A, AIPL1, FAM221A, CTC-479C5.12, RP11-444E17.6, MAP3K13, SLC6A13, RABEPK, NEK5, DAAM1, FCAR, PTGES3L, MAPDA, WHAMM, ZNF273, SCLT1, KLF17, RND1, RUNDC1,
CTC-454I21.3, MTFMT, FAM204A, C12orf42, FBXW10, THOC2, NR1I3, AC008686.1, RP11-468E2.4, ZNF268, FLT3LG, KRT39, RP11-1109M24.14, ZNF19, NPB, CNDP1, TRIM72, ZNF713, SPIRE2, PDE4C, ABRAXAS1, RPP14, C5AR1, ZNF546, FAM227B,
MGAT4C, FAM133DP, ZNF576, SREK1, ZNG1F, DPP6, HMGN1P38, GEMIN6, RP11-692M12.5, C5orf63, CTSLP2, DNAJC17, CCL15, PHACTR1, ITFG2, ZNF90P3, PIPSL, SUN3, ZG16, LGI1, ZNF90, ST13P15, PTGDR2, ZNF382, USP42,
GPATCH1, RPL23AP57, RPL5P9, RP11-737O24.3, CYP20A1, DHRS7B, AC004953.1, MAFF, FAM221B, ZNF544, GDF11, DCLRE1C, RP11-354K4.1, RPL5P12, PDZD7, SHC1P2, RPL13AP3, RPL12P12, TRUB2, MGC2752, DRC11L, SH2D7, RP11-290O12.1, FAM227A, CSTL1,
KANK3, IBA57, HMGB1P1, RP11-48B14.1, TSPY3, MESD, IFT122, GRK4, SPDYE7P, LYRM7, CNTD1, DBIL5P, RP11-36C20.1, ORAI2, RPS6KA5, CWF19L2, UEVLD, PURA, YWHAEP1, RP11-542C16.2, RP11-12A20.7, RPL12P42, RP11-345J4.5, HS3ST1, TLCD2,
ANKS4B, AL354828.1, TMEM239, KDM5A, CRTAM, RPSAP75, RP11-130L8.3, RP11-983G14.3, GPR82, BCLAF1, TMEM145, RPL13AP6, RP11-307A17.2, COL6A5, RP11-315D16.2, CHST5, RMND5B, RPS8P10, PPP1R27, NDUFB5P1, PDP2, FRG1FP, YBX1P1, GPR85, CCDC74BP1,
CA5A, KLHL33, FAM124A, FUT2, RP11-10G12.2, B3GNT4, MRPL48, ZNF414, DND1, DALRD3, AC111200.2, RP4-785G19.2, XKR9, ZNF570, AMER2, ST13P2, SLC25A48, IFT22, DNAL1, RP11-583F2.1, GS1-309P15.4, RSU1P2, PSG11, RP11-234N17.1, ZNF599,
SRPK2P1, DEGS2, KCTD19, PAAF1, LIN52, RSRC2, HMGB1P5, TERF2, NAP1L6P, RP11-734E19.1, RP11-54D18.4, POLR3K, BNIP3P1, TCF23, WAC, RPL21P122, RPF2, ACBD7, HYKK, QTGAL, CTC-484M2.1, KIN, PHKG1, LPIN1, MTND2P12

Transcription factor: PKNOX1 (PBX/knotted 1 homeobox 1)
